Organism: Mus musculus
Source: MSigDB 2026.2.Mm, GO biological process

Members (25):
Adcyap1, Btk, C3, Ccr7, Cnr1, Fcer1a, Fcer1g, Fcgr1, Fcgr2b, Fcgr3, Fut7, Ighe, Ighg1, Ighg2b, Ighg2c, Ighg3, Il20rb, Npy, Npy1r, Npy5r, Park7, Pla2g2d, Selenos, Spn, Zp3

Gene set: GOBP_REGULATION_OF_ACUTE_INFLAMMATORY_RESPONSE_TO_ANTIGENIC_STIMULUS
regulation of acute inflammatory response to antigenic stimulus
Exact source: GO:0002864
